SYK (spleen associated tyrosine kinase)
Homo sapiens, KEA3, STRING library

Content: functional partners from STRING

Associated proteins (2259):
A1BG, A1BG-AS1, ABCA7, ABI1, ABI2, ABI3, ABL1, ACACA, ACACB, ACAP1, ACAP2, ACAP3, ACKR2, ACP1, ACP5, ACTA1, ACTB, ACTG1, ACTR2, ADA, ADA2, ADAM17, ADAM28, ADAM8, ADAMTS18,
ADAP2, ADCY10, ADGRE5, ADGRL1, ADORA3, AGER, AGFG1, AGRN, AGT, AHR, AICDA, AIF1, AIM2, AIRE, AKAP13, AKAP17A, AKR1D1, AKT1, ALB, ALDOA, ALDOB, ALDOC, ALG1, ALG11, ALG1L1P,
ALG1L2, ALG2, ALOX5, ALOX5AP, AMACR, AMH, ANGPT2, ANK1, ANKHD1, ANKRD10, ANKRD17, ANKRD2, ANKRD22, ANKRD45, ANKRD54, ANPEP, ANXA5, AOAH, APAF1, APBB1, APBB1IP, APC, APC2, APOB, APOBEC3G,
APOBR, APOE, APP, APPL1, APPL2, AQP9, AR, ARCN1, ARF1, ARF3, ARF4, ARF5, ARF6, ARG1, ARHGAP15, ARHGAP25, ARHGAP27, ARHGAP30, ARHGAP35, ARHGAP4, ARHGAP44, ARHGAP5, ARHGAP9, ARHGDIB, ARHGEF1,
ARHGEF37, ARHGEF6, ARHGEF7, ARL1, ARL10, ARL11, ARL13B, ARL14, ARL15, ARL16, ARL17A, ARL17B, ARL3, ARL4A, ARL4C, ARL4D, ARL5A, ARL5B, ARL5C, ARL6, ARL8A, ARL8B, ARL9, ARPC1A, ARRDC5,
ARVCF, ASAP1, ASAP2, ASAP3, ASGR1, ASNS, ATAD2B, ATF2, ATF3, ATG5, ATG7, ATM, ATN1, ATP2A3, ATP2B4, ATP5F1B, ATP6V0D2, ATP7A, ATP8B1, ATR, ATXN2, ATXN2L, AXIN1, AXIN2, AZI2,
B2M, B3GAT1, BACE1, BACH2, BAD, BAIAP2, BANK1, BATF, BAZ1B, BCAR1, BCKDHA, BCL10, BCL11A, BCL11B, BCL2A1, BCL2L1, BCL2L11, BCL2L15, BCL3, BCL6, BCOR, BCR, BDH1, BDNF, BECN1,
BIN2, BIRC2, BIRC3, BIRC5, BIRC6, BLK, BLNK, BMP10, BMP15, BMP2, BMP3, BMP4, BMP5, BMP6, BMP7, BMP8A, BMP8B, BMX, BPGM, BPTF, BRCA1, BRD4, BRK1, BRMS1, BRMS1L,
BSG, BST2, BTK, BTLA, BTRC, BUB1B-PAK6, BZW1, BZW2, C1GALT1, C1orf162, C1QA, C1QB, C1QC, C3, C3AR1, C4BPA, C5AR1, CABIN1, CABP1, CACFD1, CADM1, CALCR, CALM1, CALM2, CALM3,
CALR, CAMK2B, CAMK4, CAMP, CANX, CAP1, CAPZB, CARD10, CARD11, CARD14, CARD16, CARD17P, CARD8, CARD9, CARHSP1, CASK, CASKIN2, CASP1, CASP10, CASP3, CASP4, CASP5, CASP7, CASP8, CASP9,
CAT, CAV1, CAVIN2, CBL, CBLB, CBLC, CCBE1, CCDC88B, CCL1, CCL11, CCL17, CCL19, CCL2, CCL20, CCL21, CCL22, CCL24, CCL3, CCL4, CCL5, CCL7, CCN1, CCNA2, CCNB1, CCND1,
CCND2, CCND3, CCR1, CCR2, CCR3, CCR5, CCR6, CCR7, CCR9, CCRL2, CCT6A, CCT6B, CCT7, CCT8, CCT8L2, CD14, CD163, CD180, CD19, CD1B, CD1C, CD1D, CD2, CD200, CD200R1,
CD207, CD209, CD22, CD226, CD24, CD244, CD247, CD27, CD274, CD276, CD28, CD2AP, CD300A, CD300C, CD300LB, CD300LF, CD302, CD33, CD34, CD36, CD37, CD38, CD3D, CD3E, CD3G,
CD4, CD40, CD40LG, CD44, CD47, CD48, CD5, CD52, CD53, CD58, CD59, CD6, CD63, CD68, CD69, CD7, CD70, CD72, CD74, CD79A, CD79B, CD80, CD81, CD82, CD83,
CD84, CD86, CD8A, CD8B, CD9, CD93, CDC25A, CDC25C, CDC34, CDC37, CDC42, CDC6, CDH1, CDH11, CDH13, CDH2, CDK1, CDK14, CDK15, CDK16, CDK17, CDK18, CDK2, CDK3, CDK4,
CDK6, CDKN1A, CDKN1B, CDKN2A, CDKN2B, CDKN2C, CDKN2D, CDKN3, CEACAM1, CEACAM20, CEACAM3, CEACAM4, CEACAM5, CEBPA, CEBPB, CERS1, CFL1, CFL2, CFLAR, CFP, CFTR, CHEK1, CHFR, CHKA, CHKB,
CHUK, CIART, CIB1, CIB2, CIDEB, CIITA, CIMAP1B, CISH, CLEC10A, CLEC12A, CLEC12B, CLEC17A, CLEC1A, CLEC1B, CLEC2A, CLEC2B, CLEC2D, CLEC3A, CLEC4A, CLEC4C, CLEC4D, CLEC4E, CLEC4M, CLEC5A, CLEC6A,
CLEC7A, CLEC9A, CLECL1, CLIP4, CLK3, CLNK, CLTC, CMA1, CMTM2, CNKSR1, CNN3, CNOT2, COL9A1, COPB1, CORO1A, CORO1B, CORO1C, CPA3, CPE, CPLANE2, CPN1, CPZ, CR1, CR2, CREB1,
CREBBP, CRK, CRKL, CRLF2, CRP, CSDC2, CSF1, CSF1R, CSF2, CSF2RA, CSF2RB, CSF3, CSF3R, CSH2, CSK, CSNK2A1, CSNK2A2, CSNK2B, CST7, CTCF, CTLA4, CTNNB1, CTNND1, CTSA, CTSB,
CTSG, CTSK, CTSL, CTSS, CTTN, CUL3, CUL4A, CUL5, CX3CL1, CX3CR1, CXCL1, CXCL10, CXCL12, CXCL13, CXCL16, CXCL2, CXCL5, CXCL8, CXCL9, CXCR1, CXCR2, CXCR3, CXCR4, CXCR5, CXCR6,
CYBA, CYBB, CYCS, CYFIP1, CYFIP2, CYLD, CYP7B1, CYTH4, CYTIP, DAB2, DAG1, DAPK1, DAPP1, DBNL, DCLRE1C, DCSTAMP, DDR1, DDX1, DDX17, DDX3X, DDX41, DDX6, DECR1, DENND1C, DERL1,
DERL2, DERL3, DGKD, DGKH, DGKI, DHDH, DHRS9, DHX58, DIABLO, DIRAS1, DIRAS2, DIRAS3, DIRC3, DIS3, DLG1, DLG2, DLG3, DLG4, DLG5, DMC1, DNAJC10, DNAJC27, DNM1, DNM2, DNMBP,
DNMT1, DOCK1, DOCK2, DOCK4, DOCK5, DOCK8, DOK1, DOK2, DOK3, DOK4, DOK5, DOK6, DOK7, DOLPP1, DPEP2, DPP9, DSTN, DUOX1, DUSP1, DUSP10, DUSP12, DUSP16, DUSP2, DUSP22, DUSP3,
DUSP4, DUSP5, DUSP6, DUSP7, DUSP8, DUSP9, DVL1, DVL2, DVL3, DYRK1A, DYRK2, E2F1, E2F2, E2F3, E2F5, E2F7, E2F8, EBF1, EEA1, EEF1G, EEF2, EFHD2, EFNA1, EFNA2, EFNA3,
EFNA4, EFNA5, EFNB1, EFNB2, EFNB3, EGF, EGFLAM, EGFR, EGR1, EGR2, EGR3, EIF2A, EIF2AK3, EIF2S3, EIF3H, EIF4A1, EIF4A2, EIF4B, EIF4E, EIF4EBP1, EIF4G1, EIF4G2, EIF4G3, ELANE, ELMO1,
ELMO2, ELOC, ENAH, ENO1, ENO2, ENO3, ENO4, ENPP3, ENTPD1, EP300, EPB41, EPN2, EPOR, EPRS1, EPS15, EPS15L1, ERAS, ERBB2, ERBB3, ERBB4, ERLEC1, ERVW-1, ESR1, ESX1, ETNK1,
ETNK2, ETS1, ETS2, ETV6, EVI2B, EVL, EYS, EZH2, EZR, F11R, F2, F2R, F3, FADD, FAM167A, FAM174C, FAS, FASLG, FAU, FBXO42, FCAR, FCER1A, FCER1G, FCER2, FCGR1A,
FCGR2A, FCGR2B, FCGR3A, FCGR3B, FCGRT, FCN1, FCRL1, FCRL2, FCRL3, FCRL4, FCRL5, FCRLA, FCRLB, FEN1, FER, FERMT3, FES, FEZ2, FGA, FGB, FGD2, FGD3, FGF2, FGFR1, FGG,
FGL2, FGR, FHIT, FKBP10, FKBP11, FKBP14, FKBP15, FKBP1A, FKBP1B, FKBP1C, FKBP2, FKBP3, FKBP4, FKBP5, FKBP6, FKBP7, FKBP8, FKBP9, FLII, FLNA, FLNB, FLT1, FLT3, FLT3LG, FLT4,
FMN1, FMNL1, FN1, FNDC3B, FOLR2, FOS, FOSL1, FOXA2, FOXC2, FOXN1, FOXO1, FOXO3, FOXP1, FOXP3, FOXP4, FPR1, FPR2, FPR3, FRAT1, FRAT2, FRK, FRMPD2, FRS2, FRS3, FURIN,
FUT7, FYB1, FYN, GAB1, GAB2, GAB4, GADD45B, GAK, GAPDH, GAPDHS, GAPT, GATA1, GATA2, GATA3, GBA1, GBP5, GCA, GCG, GCSAM, GDF1, GDF10, GDF11, GDF15, GDF2, GDF3,
GDF5, GDF6, GDF7, GDF9, GEM, GEN1, GFI1, GGT1, GGT2P, GGTLC3, GIT1, GIT2, GLG1, GMFG, GMIP, GNA11, GNA13, GNA15, GNAQ, GNRHR, GOPC, GP1BA, GP6, GP9, GPLD1,
GPN2, GPR174, GPR183, GPR65, GPSM3, GRAP, GRAP2, GRAPL, GRB2, GRIA2, GRIA4, GRID2IP, GRIP1, GRIP2, GRM1, GSDMD, GSK3B, GSN, GSTA4, GSTM2, GSTM3, GSTP1, GUK1, GYPC, GYS1,
GYS2, GZMA, GZMB, GZMK, H2AX, H3-7, HACE1, HAVCR2, HAX1, HCK, HCLS1, HCST, HDAC1, HDAC2, HDAC3, HDAC4, HDAC6, HDAC9, HDC, HEATR6, HELZ2, HGF, HGS, HIC1, HIF1A,
HK3, HLA-A, HLA-B, HLA-C, HLA-DMB, HLA-DPA1, HLA-DQA1, HLA-DQB1, HLA-DRA, HLA-DRB1, HLA-E, HMGB1, HMGB2, HNF4A, HNRNPDL, HNRNPK, HNRNPU, HOXA9, HPGDS, HPRT1, HRAS, HRH1, HRK, HSD11B2, HSD17B2,
HSD17B6, HSD3B1, HSD3B7, HSH2D, HSP90AA1, HSP90AB1, HSP90B1, HSPA12A, HSPA12B, HSPA13, HSPA14, HSPA1A, HSPA1B, HSPA1L, HSPA2, HSPA4, HSPA5, HSPA6, HSPA8, HSPA9, HSPB1, HSPB2, HSPB3, HSPBP1, HSPD1,
HSPG2, HUNK, HVCN1, IBTK, ICAM1, ICAM2, ICAM3, ICOS, ICOSLG, ID3, IDO1, IFI16, IFI30, IFIH1, IFNAR1, IFNAR2, IFNB1, IFNG, IFNGR1, IGDCC3, IGF1, IGF2, IGF2BP1, IGF2BP2, IGF2BP3,
IGFBP7, IGFN1, IGHV3-11, IGHV3-15, IGHV3-43D, IGHV4-38-2, IGLL1, IGLL5, IGSF22, IGSF6, IKBKB, IKBKE, IKBKG, IKZF1, IKZF2, IKZF3, IL10, IL10RA, IL12RB1, IL13, IL15, IL15RA, IL16, IL17A, IL17F,
IL17RA, IL18, IL18RAP, IL1A, IL1B, IL1R1, IL1R2, IL1RN, IL2, IL21, IL21R, IL22, IL23A, IL23R, IL2RA, IL2RB, IL2RG, IL3, IL32, IL33, IL34, IL3RA, IL4, IL4R, IL5,
IL6, IL6R, IL7, IL7R, IL9, ILK, ILKAP, INHA, INHBA, INHBB, INHBC, INHBE, INPP4A, INPP5B, INPP5D, INPP5E, INPP5J, INPP5K, INPPL1, INS, INS-IGF2, IP6K1, IQGAP1, IRAG2, IRAK1,
IRAK2, IRAK3, IRAK4, IRF1, IRF3, IRF4, IRF5, IRF7, IRF8, IRF9, IRS1, IRS2, IRS4, ISG15, ISG20, ITCH, ITGA1, ITGA10, ITGA11, ITGA2, ITGA2B, ITGA3, ITGA4, ITGA5, ITGA6,
ITGA7, ITGA8, ITGA9, ITGAD, ITGAE, ITGAL, ITGAM, ITGAV, ITGAX, ITGB1, ITGB2, ITGB3, ITGB5, ITGB6, ITGB7, ITIH4, ITK, ITPKA, ITPKB, ITPKC, ITPR1, ITPR2, ITPR3, ITSN1, ITSN2,
JAG1, JAK1, JAK2, JAK3, JAML, JCHAIN, JUN, JUND, JUP, KAT2A, KAT2B, KAT5, KCNA3, KCNMA1, KCNN4, KCNQ1, KDM4A, KDM6A, KDM6B, KDR, KIAA1614, KIF14, KIF16B, KIR2DL1, KIR2DL3,
KIR2DL4, KIR3DL1, KIR3DL2, KIR3DL3, KISS1R, KIT, KITLG, KLF2, KLHDC2, KLHL6, KLK10, KLRB1, KLRC1, KLRC2, KLRC4, KLRD1, KLRF1, KLRF2, KLRG1, KLRK1, KMT2D, KRAS, KRT10, KRT19, KRTAP1-3,
LAG3, LAIR1, LAMP1, LAPTM5, LAT, LAT2, LAX1, LCK, LCP1, LCP2, LDHA, LDHAL6A, LDHAL6B, LDHB, LDHC, LDLR, LEF1, LEFTY1, LEFTY2, LEP, LGALS3, LGALS9, LGR4, LILRA1, LILRA2,
LILRA4, LILRA5, LILRA6, LILRB1, LILRB2, LILRB3, LILRB4, LILRB5, LIMS1, LIN28A, LIN28B, LINGO3, LLGL1, LLGL2, LMNA, LMO2, LNX1, LNX2, LONRF2, LOX, LPAR5, LPXN, LRCH4, LRG1, LRGUK,
LRIT1, LRIT3, LRP8, LRR1, LRRC25, LRRC3, LRRK1, LRRK2, LSP1, LTA, LTB, LTB4R, LY6G6F, LY75, LY86, LY9, LY96, LYN, LYVE1, LYZ, MADCAM1, MAGI3, MAGT1, MAL, MALT1,
MAP1B, MAP2K1, MAP2K2, MAP2K4, MAP2K5, MAP2K7, MAP3K1, MAP3K15, MAP3K5, MAP3K6, MAP3K7, MAP3K8, MAP4, MAP4K1, MAP4K2, MAPK1, MAPK10, MAPK11, MAPK12, MAPK13, MAPK14, MAPK15, MAPK3, MAPK4, MAPK6,
MAPK7, MAPK8, MAPK9, MAPT, MARCHF1, MARCO, MATK, MAVS, MBL2, MBOAT2, MBP, MCEMP1, MCF2, MCL1, MCM2, MCM3, MCM5, MDK, MDM2, MDM4, MEF2C, MEFV, MEGF10, MEIS1, MELK,
MET, METAP2, MFHAS1, MFNG, MGAM, MGAT4C, MGMT, MIB1, MIB2, MICA, MICB, MIF, MITF, MKKS, MME, MMP1, MMP2, MMP3, MMP9, MNDA, MPDZ, MPEG1, MPIG6B, MPL, MPO,
MPP7, MRAS, MRC1, MRPL16, MS4A1, MS4A14, MS4A2, MS4A4A, MS4A6A, MS4A7, MSN, MSR1, MST1R, MSTN, MTCL3, MTHFD2, MTHFD2L, MTOR, MUC5AC, MX1, MX2, MYC, MYCN, MYD88, MYH9,
MYLK, MYO1F, MYO1G, MYO9B, MYOM1, MYSM1, NACA, NACA2, NACAD, NAIP, NAPEPLD, NAV2, NBR1, NCAM1, NCF1, NCF2, NCF4, NCK1, NCK2, NCKAP1, NCKAP1L, NCOR1, NCR1, NCR2, NCR3,
NECTIN2, NEDD4, NEDD4L, NEDD8, NF1, NFAM1, NFAT5, NFATC1, NFATC2, NFATC3, NFE2, NFKB1, NFKB2, NFKBIA, NFKBIB, NFKBID, NFKBIE, NFKBIZ, NFYA, NGF, NHERF1, NHERF2, NHERF4, NIM1K, NKG7,
NKX6-1, NKX6-2, NLRC4, NLRC5, NLRP1, NLRP12, NLRP14, NLRP2, NLRP3, NLRP6, NLRP7, NME1, NME1-NME2, NME2, NME3, NME4, NME5, NME6, NME7, NME8, NME9, NMRK1, NMRK2, NOD1, NOD2,
NODAL, NOS2, NOS3, NOTCH1, NOTCH2, NOX1, NOX4, NPM1, NPSR1, NPTN, NPW, NQO2, NR0B2, NR1H2, NR1H3, NR3C1, NR4A1, NRAS, NRIP1, NRP2, NRROS, NSF, NTF3, NTF4, NTN1,
NUCLEOLIN, NUDT16, NUDT16L1, NUMB, NUMBL, NUP98, OAS2, OBSCN, OBSL1, OCRL, OGA, OGT, OLR1, OMG, ORAI1, ORAI2, OS9, OSCAR, OSM, P2RX1, P2RX7, P2RY1, P2RY10, P2RY12, P2RY6,
P4HB, PABPC1, PABPC1L, PABPC1L2A, PABPC1L2B, PABPC3, PABPC4, PABPC4L, PABPC5, PACS1, PACS2, PACSIN1, PAFAH1B1, PAG1, PAICS, PAIP1, PAK1, PAK2, PAK3, PAK4, PAK5, PALS1, PAPLN, PARD3, PARD3B,
PARD6A, PARD6B, PARD6G, PARK7, PARP1, PARVG, PASK, PATJ, PAX5, PBRM1, PBX1, PDCD1, PDCD1LG2, PDE4A, PDGFB, PDGFRA, PDGFRB, PDIA2, PDIA3, PDIA4, PDLIM4, PDLIM7, PDP1, PDP2, PDPK1,
PDPN, PDZD11, PDZD2, PDZD7, PDZK1, PEAR1, PECAM1, PELI1, PF4, PGAM1, PGAM2, PGAM4, PGK1, PGK2, PGR, PHB1, PHB2, PHKA2, PHLPP2, PI3, PI4KA, PIDD1, PIGA, PIGR, PIK3AP1,
PIK3C2A, PIK3C2B, PIK3C2G, PIK3C3, PIK3CA, PIK3CB, PIK3CD, PIK3CG, PIK3R1, PIK3R2, PIK3R3, PIK3R5, PIK3R6, PIKFYVE, PIM1, PIM2, PIM3, PIP5K1C, PKLR, PKM, PLA2G1B, PLA2G4A, PLAG1, PLAGL2, PLAT,
PLAU, PLAUR, PLCB1, PLCB2, PLCB3, PLCB4, PLCD1, PLCD3, PLCD4, PLCE1, PLCG1, PLCG2, PLCH1, PLCH2, PLCL1, PLCL2, PLCZ1, PLD1, PLD2, PLD4, PLEC, PLEK, PLEKHA2, PLS1, PLS3,
PLSCR1, PLXNA1, PMAIP1, PNMA8B, POLR2B, POLR2C, POTEF, POU2AF1, PP2D1, PPA1, PPARG, PPEF1, PPEF2, PPIA, PPIB, PPIC, PPM1A, PPM1B, PPM1D, PPM1E, PPM1F, PPM1G, PPM1K, PPM1L, PPM1N,
PPP1CA, PPP1CB, PPP1CC, PPP1R12C, PPP1R13B, PPP2CA, PPP2CB, PPP2R5A, PPP2R5B, PPP2R5C, PPP2R5D, PPP2R5E, PPP3CA, PPP3CB, PPP3CC, PPP3R1, PPP3R2, PPP4C, PPP5C, PPP5D1P, PPP6C, PPTC7, PRAM1, PRDM1, PRDM10,
PRDM2, PREB, PREX1, PRF1, PRKAA1, PRKAA2, PRKAB1, PRKAB2, PRKAR1B, PRKCA, PRKCB, PRKCD, PRKCQ, PRKD1, PRKDC, PRNP, PROX1, PRRC2B, PRTN3, PSD4, PSEN1, PSMB9, PSMC6, PSME3, PSTPIP1,
PTAFR, PTEN, PTGES, PTGS1, PTGS2, PTK2, PTK2B, PTPA, PTPN1, PTPN11, PTPN12, PTPN13, PTPN14, PTPN18, PTPN2, PTPN20, PTPN21, PTPN22, PTPN23, PTPN3, PTPN4, PTPN5, PTPN6, PTPN7, PTPN9,
PTPRA, PTPRB, PTPRC, PTPRCAP, PTPRD, PTPRE, PTPRF, PTPRG, PTPRH, PTPRJ, PTPRK, PTPRM, PTPRN, PTPRN2, PTPRO, PTPRQ, PTPRR, PTPRS, PTPRT, PTPRU, PTPRZ1, PTS, PTX3, PXN, PYCARD,
RAB11A, RAB11B, RAB12, RAB14, RAB25, RAB27A, RAB2A, RAB2B, RAB39A, RAB39B, RAB42, RAB44, RAB4A, RAB4B, RAB5A, RAB7A, RAB7B, RABGEF1, RABL2A, RABL2B, RAC1, RAC2, RAC3, RACK1, RAD51,
RAD51B, RAD51C, RAD51D, RAET1E, RAF1, RAG1, RAG2, RALA, RALB, RALGDS, RALGPS1, RALGPS2, RAN, RAP1A, RAP1B, RAP2A, RAP2B, RAP2C, RAPGEF1, RARB, RASA1, RASAL3, RASD1, RASD2, RASGEF1B,
RASGRF1, RASGRF2, RASGRP1, RASGRP2, RASGRP3, RASGRP4, RASL10A, RASL10B, RASL11A, RASL11B, RASL12, RASSF1, RASSF5, RBPJ, RDH16, RDH5, RDX, REL, RELA, RELB, REM1, REM2, REN, RERG, RERGL,
RESP18, RET, RFXANK, RGS1, RGS10, RGS11, RGS12, RGS13, RGS14, RGS16, RGS17, RGS18, RGS19, RGS2, RGS20, RGS21, RGS3, RGS4, RGS5, RGS6, RGS7, RGS8, RGS9, RHBDL3, RHEB,
RHEBL1, RHOA, RHOB, RHOBTB1, RHOBTB2, RHOBTB3, RHOC, RHOD, RHOF, RHOG, RHOH, RHOJ, RHOQ, RHOT1, RHOT2, RHOU, RHOV, RICTOR, RIGI, RIOK1, RIPK2, RIPK3, RIT1, RIT2, RNASE2,
RNASE6, RNASEL, RND1, RND2, RND3, RNF11, RNPEP, ROCK1, ROCK2, RORC, RPL10, RPL10L, RPL22, RPL22L1, RPL27, RPL30, RPL36, RPL5, RPL7, RPL7A, RPL7L1, RPLP0, RPLP1, RPS10, RPS12,
RPS3A, RPS4X, RPS6, RPS6KA1, RPS6KA2, RPS6KB1, RPS6KB2, RPS9, RPSA, RPSA2, RPTOR, RRAD, RRAS, RRAS2, RSRC1, RSU1, RUNX2, RUNX3, S100A12, S100A2, S100A8, S100A9, S100B, S1PR1, S1PR2,
S1PR4, SAG, SAMD5, SAMHD1, SAMSN1, SASH1, SASH3, SCAP, SCARF1, SCIMP, SDC1, SDK2, SDR9C7, SEC22B, SEC23A, SEC23B, SELE, SELL, SELP, SELPLG, SEMA4A, SEMA4D, SEMA4F, SEMA6D, SERPINA1,
SERPINA4, SERPINB1, SERPINB2, SERPINB5, SERPINB7, SERPINB8, SF3B3, SFN, SFRP1, SFRP2, SGK1, SGK3, SH2B2, SH2B3, SH2D1A, SH2D1B, SH2D2A, SH2D5, SH3BP1, SH3BP2, SH3BP5, SH3KBP1, SH3PXD2A, SH3PXD2B, SHANK1,
SHANK2, SHB, SHC1, SHC2, SHC3, SHC4, SIGLEC1, SIGLEC10, SIGLEC11, SIGLEC12, SIGLEC14, SIGLEC15, SIGLEC5, SIGLEC7, SIGLEC8, SIGLEC9, SIL1, SIRPA, SIRPB1, SIRPG, SIRT1, SIT1, SKAP1, SKAP2, SKP1,
SLA, SLA2, SLAMF1, SLAMF6, SLAMF7, SLC11A1, SLC11A2, SLC15A3, SLC25A16, SLC27A1, SLC27A2, SLC27A4, SLC2A1, SLC2A4, SLC2A5, SLC2A9, SLC30A5, SLC33A1, SLC33A2, SLC35B2, SLC37A1, SLC37A2, SLC47A1, SLC47A2, SLC4A1,
SLC6A4, SLC7A7, SLC9C2, SLIT1, SMAD2, SMAD3, SMAD4, SNAP23, SNCA, SNX20, SNX22, SOCS1, SOCS2, SOCS3, SOCS4, SOCS5, SOCS6, SOCS7, SOD2, SOS1, SOS2, SOX18, SP1, SPEG, SPEN,
SPG7, SPHK1, SPHK2, SPI1, SPIB, SPN, SPNS1, SPNS2, SPNS3, SPP1, SPPL2A, SPRED1, SPRED2, SPRED3, SPRY1, SQSTM1, SRC, SRF, SSH1, SSH2, SSH3, ST8SIA2, STAB1, STAM, STAP1,
STAT1, STAT2, STAT3, STAT4, STAT5A, STAT5B, STAT6, STEAP4, STIM1, STIM2, STK11, STK40, STX11, SULT1A1, SULT1E1, SULT2B1, SWAP70, SYNJ1, SYNJ2, SYNJ2BP, SYNRG, TAB1, TAB2, TAF7, TAF7L,
TAGAP, TAGLN, TAMALIN, TANK, TAPBP, TBC1D2, TBK1, TBKBP1, TBX21, TBXA2R, TBXAS1, TCF3, TCL1A, TCL1B, TEC, TEN1-CDK3, TENT5A, TERT, TESC, TET2, TFEC, TFRC, TGFB1, TGFB1I1, TGFB2,
TGFB3, TGM5, TGOLN2, THBD, THBS1, THEMIS2, THPO, THY1, TIAM1, TICAM1, TICAM2, TIFAB, TIGAR, TIMD4, TIMP1, TIMP3, TIPE2, TIRAP, TLN1, TLR1, TLR10, TLR2, TLR3, TLR4, TLR5,
TLR6, TLR7, TLR8, TLR9, TMC8, TMEM131, TNF, TNFAIP3, TNFAIP8, TNFRSF11A, TNFRSF11B, TNFRSF13B, TNFRSF13C, TNFRSF14, TNFRSF17, TNFRSF1A, TNFRSF1B, TNFRSF25, TNFRSF4, TNFRSF8, TNFRSF9, TNFSF10, TNFSF11, TNFSF13, TNFSF13B,
TNFSF4, TNFSF8, TNFSF9, TNIP1, TNIP3, TNK1, TNK2, TNKS, TNNI2, TNS1, TNS2, TNS3, TNS4, TONSL, TOP2A, TOX, TP53, TP53RK, TP63, TPT1, TRADD, TRAF1, TRAF2, TRAF3, TRAF3IP2,
TRAF3IP3, TRAF4, TRAF5, TRAF6, TRAF7, TRAIP, TRAP1, TRAT1, TREM1, TREM2, TREML1, TREML2, TREML4, TRIAP1, TRIB1, TRIB2, TRIB3, TRIM15, TRIM21, TRIM23, TRIM62, TRIP6, TRPC3, TRPM7, TSC2,
TSKU, TSLP, TSPAN13, TSSK1B, TSSK2, TSSK3, TSSK4, TSSK6, TTBK1, TTN, TUBA1A, TUBA4A, TUBB, TUBG1, TWIST1, TXK, TXN, TXNDC11, TXNDC2, TXNDC8, TXNIP, TYK2, TYR, TYROBP, UAP1,
UAP1L1, UBASH3A, UBASH3B, UBB, UBE2A, UBE2B, UBE2C, UBE2D1, UBE2D2, UBE2D3, UBE2D4, UBE2E1, UBE2E2, UBE2E3, UBE2G1, UBE2I, UBE2J1, UBE2K, UBE2L3, UBE2L6, UBE2N, UBE2O, UBE2R2, UBE2S, UBE2T,
UBE2U, UBE2W, UBE2Z, UCK1, UCK2, UCKL1, UEVLD, UGP2, ULBP1, ULBP2, ULBP3, UNC13D, UNC93B1, USH1C, USP10, USP21, USP25, USP32, VAMP7, VAMP8, VAPA, VASP, VAV1, VAV2, VAV3,
VCAM1, VCL, VCP, VDR, VEGFA, VEGFC, VEGFD, VIL1, VKORC1L1, VLDLR, VPREB1, VPS13A, VPS35, VSIG4, VTN, VWF, WAS, WASF1, WASF2, WASF3, WASL, WDFY2, WDFY4, WDR31, WDR64,
WDR91, WDTC1, WEE1, WHRN, WIPF1, WNT5A, WT1, WWP1, XBP1, XCL1, XCL2, XCR1, XIAP, XPO1, XRCC3, YBX1, YBX2, YBX3, YES1, YWHAB, YWHAE, YWHAG, YWHAH, YWHAQ, YWHAZ,
ZAP70, ZBTB16, ZFYVE1, ZFYVE19, ZNF3, ZNF398, ZNF622, ZNF831, ZYX
